Brunner's gland
Mus musculus, Alliance of Genome Resources curated wild-type expression

Identifier: EMAPA:36522
Parent terms: is a gut gland; is a exocrine gland; part of small intestine
Aspect: anatomical structure

Genes expressed here (2):
- Gpa33 (glycoprotein A33 transmembrane): (TS28, immunohistochemistry) PMID:10960348
- Lmo4 (LIM domain only 4): (TS28, immunohistochemistry) PMID:15805422
